# protein modification by small protein removal

Organism: Homo sapiens
Source: Harmonizome dataset GO Biological Process Annotations 2023
Set type: biological process
Association: gene-biological process associations from curated gene annotations
Measurement: association by literature curation

A protein modification process in which one or more covalently attached groups of a small protein, such as ubiquitin or a ubiquitin-like protein, are removed from a target protein. (Gene Ontology, GO_0070646)

Genes (115):
ATXN3, ATXN3L, CDK1, COPS2, COPS3, COPS4, COPS5, COPS6, COPS7A, COPS7B, COPS8, CYLD, DEPDC1B, DESI1, EIF3F, GPS1, HINT1, JOSD1, JOSD2, OTUB2, OTUD3, OTUD4, OTUD5, OTUD6B, OTUD7A,
OTUD7B, OTULINL, PRKN, PSMD14, RNF2, SENP1, SENP3, SENP5, SENP6, SENP7, SENP8, STAMBP, STAMBPL1, SUMO1, TNFAIP3, TOR1A, UCHL1, UCHL3, UCHL5, USP1, USP10, USP11, USP12P1, USP13, USP14,
USP15, USP16, USP17L1, USP17L11, USP17L12, USP17L13, USP17L15, USP17L17, USP17L18, USP17L19, USP17L2, USP17L20, USP17L21, USP17L22, USP17L24, USP17L3, USP17L4, USP17L5, USP17L6P, USP17L7, USP17L8, USP18, USP19, USP2, USP20,
USP21, USP22, USP24, USP25, USP26, USP27X, USP28, USP29, USP30, USP31, USP32, USP33, USP34, USP35, USP36, USP37, USP38, USP4, USP40, USP41P, USP42, USP44, USP45, USP46, USP47,
USP48, USP49, USP5, USP50, USP51, USP6, USP7, USP8, USP9X, USP9Y, USPL1, VCPIP1, YOD1, ZC3H12A, ZRANB1

Link: http://amigo.geneontology.org/amigo/term/GO_0070646
